Pathway: Class IB PI3K non-lipid kinase events
Species: Rattus norvegicus
Database: NCI-Nature Pathway Interaction Database, Enrichment Map gene sets
Note: members projected from human orthologs

Genes (5):
Map2k1, Mapk1, Pde3b, Pik3cg, Pik3r6
